Relations of Homo sapiens PDZD8 in curated interaction databases, through Pathway Commons

PDZD8 interacts with ABCA2 (BioGRID) [PMID 33961781]; AIMP1 (BioGRID) [PMID 35271311]; ALK (IntAct/BioGRID) [PMID 35384245]; ALYREF (BioGRID) [PMID 35271311]; AMHR2 (BioGRID) [PMID 33961781]; ANPEP (BioGRID) [PMID 34709727]; ARF6 (BioGRID) [PMID 34079125]; ASIC4 (IntAct/BioGRID) [PMID 28514442]; ATP2A1 (BioGRID) [PMID 34079125]; B3GAT1 (BioGRID) [PMID 34079125]; BARD1 (BioGRID) [PMID 22990118]; BCAP31 (BioGRID) [PMID 34079125]; BTN2A1 (IntAct/BioGRID) [PMID 26186194, 28514442, 33961781]; BTNL3 (BioGRID) [PMID 33961781]; C1orf43 (BioGRID) [PMID 33961781]; C3orf52 (BioGRID) [PMID 33961781]; CANX (IntAct/BioGRID) [PMID 29568061]; CCDC107 (BioGRID) [PMID 33961781]; CCDC124 (BioGRID) [PMID 35271311]; CCDC6 (BioGRID) [PMID 33961781, 35384245]; CDC37 (BioGRID) [PMID 35271311]; CDC42 (BioGRID) [PMID 31871319]; CDH5 (IntAct/BioGRID) [PMID 28514442]; CFTR (IntAct) [PMID 36012204]; CHMP4A (BioGRID) [PMID 35271311].
PDZD8 interacts with CHRNA9 (BioGRID) [PMID 26186194]; CHRNB1 (BioGRID) [PMID 33961781]; CHRND (IntAct/BioGRID) [PMID 28514442, 33961781]; CIB2 (BioGRID) [PMID 33961781]; CKAP4 (BioGRID) [PMID 34079125]; CLEC14A (BioGRID) [PMID 33961781]; CLEC4D (BioGRID) [PMID 34709727]; CLEC4E (BioGRID) [PMID 34709727]; CNGA3 (IntAct/BioGRID) [PMID 28514442, 33961781]; COPA (BioGRID) [PMID 35271311]; COPE (BioGRID) [PMID 35271311]; CTDNEP1 (IntAct/BioGRID) [PMID 27880917]; CUL3 (BioGRID) [PMID 35563538]; CXADR (BioGRID) [PMID 34079125]; CYP19A1 (BioGRID) [PMID 33961781]; CYP26B1 (BioGRID) [PMID 33961781]; CYP2C18 (BioGRID) [PMID 33961781]; CYP2C9 (BioGRID) [PMID 34079125]; CYP3A7 (BioGRID) [PMID 33961781]; DCTN2 (BioGRID) [PMID 35271311]; DDX17 (BioGRID) [PMID 35271311]; DDX39B (BioGRID) [PMID 35271311]; DDX5 (BioGRID) [PMID 35271311]; DERL1 (BioGRID) [PMID 34079125]; DHFR2 (BioGRID) [PMID 34079125].
PDZD8 interacts with DHX9 (BioGRID) [PMID 35271311]; DNAJC1 (BioGRID) [PMID 33957083]; DNAJC14 (BioGRID) [PMID 33957083]; DNAJC16 (BioGRID) [PMID 33957083]; DNAJC25 (BioGRID) [PMID 33957083]; DPP4 (BioGRID) [PMID 34709727]; DTX3 (BioGRID) [PMID 33403043]; EEF1AKMT3 (BioGRID) [PMID 33961781]; EFTUD2 (BioGRID) [PMID 35271311]; EIF3A (BioGRID) [PMID 35271311]; EIF3B (BioGRID) [PMID 35271311]; EIF3C (BioGRID) [PMID 35271311]; EIF3CL (BioGRID) [PMID 35271311]; EIF3D (BioGRID) [PMID 35271311]; EIF3G (BioGRID) [PMID 35271311]; EIF3H (BioGRID) [PMID 35271311]; EIF3I (BioGRID) [PMID 35271311]; EIF3J (BioGRID) [PMID 35271311]; EIF3K (BioGRID) [PMID 35271311]; EIF3L (BioGRID) [PMID 35271311]; EIF4A1 (BioGRID) [PMID 35271311]; EIF4E (BioGRID) [PMID 35271311]; EIF4G1 (BioGRID) [PMID 35271311]; ELAVL1 (BioGRID) [PMID 19322201]; ELOVL5 (BioGRID) [PMID 34079125].
PDZD8 interacts with EMD (BioGRID) [PMID 34079125]; ENAH (BioGRID) [PMID 35271311]; ENTPD4 (IntAct/BioGRID) [PMID 28514442]; ENTREP1 (BioGRID) [PMID 26186194]; ENTREP3 (IntAct/BioGRID) [PMID 28514442]; EPHA8 (IntAct/BioGRID) [PMID 35384245]; EPRS1 (BioGRID) [PMID 35271311]; EPS15L1 (BioGRID) [PMID 35271311]; ERBB3 (IntAct/BioGRID) [PMID 35384245]; ERGIC1 (BioGRID) [PMID 34079125]; ERGIC2 (BioGRID) [PMID 34079125]; EVA1B (BioGRID) [PMID 33961781]; EVA1C (IntAct/BioGRID) [PMID 26186194, 28514442, 33961781]; EZR (BioGRID) [PMID 35271311]; FGFR1 (IntAct/BioGRID) [PMID 35384245]; FIS1 (BioGRID) [PMID 32877691]; FKBP8 (BioGRID) [PMID 32877691]; FLT4 (IntAct/BioGRID) [PMID 35384245]; FSHR (IntAct/BioGRID) [PMID 28514442, 33961781]; FUBP1 (BioGRID) [PMID 35271311]; FURIN (BioGRID) [PMID 34709727]; GABRA6 (IntAct/BioGRID) [PMID 28514442, 33961781]; GALR1 (IntAct) [PMID 26617989]; GJA1 (BioGRID) [PMID 34079125]; GJD3 (BioGRID) [PMID 34079125].
PDZD8 interacts with GLRX3 (BioGRID) [PMID 35271311]; GNL3 (BioGRID) [PMID 35271311]; H1-10 (BioGRID) [PMID 35271311]; H1-2 (IntAct/BioGRID) [PMID 30021884]; H1-4 (IntAct/BioGRID) [PMID 30021884]; H1-5 (IntAct/BioGRID) [PMID 30021884]; H2AC18 (BioGRID) [PMID 35271311]; H2AC19 (BioGRID) [PMID 35271311]; HDLBP (BioGRID) [PMID 35271311]; HLA-DMB (BioGRID) [PMID 33961781]; HNRNPC (BioGRID) [PMID 35271311]; HNRNPK (BioGRID) [PMID 35271311]; HNRNPL (BioGRID) [PMID 35271311]; HNRNPM (BioGRID) [PMID 35271311]; HSD17B11 (BioGRID) [PMID 34079125]; HSD3B7 (BioGRID) [PMID 34079125]; IARS1 (BioGRID) [PMID 35271311]; ICOSLG (BioGRID) [PMID 33961781]; IFITM1 (BioGRID) [PMID 34709727]; IGF1R (IntAct/BioGRID) [PMID 35384245]; IL17RC (IntAct/BioGRID) [PMID 28514442]; IL22RA1 (BioGRID) [PMID 33961781]; ILF3 (BioGRID) [PMID 35271311]; INSR (IntAct/BioGRID) [PMID 35384245]; ITSN1 (IntAct) [PMID 35914814].
PDZD8 interacts with KARS1 (BioGRID) [PMID 35271311]; KCNC4 (IntAct/BioGRID) [PMID 28514442, 33961781]; KCNG4 (BioGRID) [PMID 33961781]; KCNJ10 (BioGRID) [PMID 33961781]; KCNK16 (BioGRID) [PMID 33961781]; KCNMB3 (BioGRID) [PMID 33961781]; KCNS3 (IntAct/BioGRID) [PMID 28514442, 33961781]; KIF11 (BioGRID) [PMID 35271311]; KIF20A (BioGRID) [PMID 31586073]; KRAS (BioGRID) [PMID 34079125]; KTN1 (BioGRID) [PMID 35271311]; LAGE3 (BioGRID) [PMID 33961781]; LAMP1 (IntAct/BioGRID) [PMID 29568061, 34079125]; LAMP2 (BioGRID) [PMID 34079125]; LAMP3 (BioGRID) [PMID 34079125]; LAMTOR1 (BioGRID) [PMID 34079125]; LARS1 (BioGRID) [PMID 35271311]; LMAN1 (BioGRID) [PMID 34079125]; LNPK (BioGRID) [PMID 34079125]; LRRC59 (BioGRID) [PMID 34079125]; LRRTM1 (IntAct/BioGRID) [PMID 28514442, 33961781]; MAP1LC3B (BioGRID) [PMID 31006538]; MAP4 (BioGRID) [PMID 35271311]; MARCKS (BioGRID) [PMID 34079125]; MARS1 (BioGRID) [PMID 35271311].
PDZD8 interacts with MATR3 (BioGRID) [PMID 35271311]; MCOLN2 (BioGRID) [PMID 33961781]; MYC (BioGRID) [PMID 36424410]; MYH9 (BioGRID) [PMID 35271311]; NACA (BioGRID) [PMID 35271311]; NMUR2 (IntAct/BioGRID) [PMID 28514442]; NPM1 (BioGRID) [PMID 35271311]; NUMA1 (BioGRID) [PMID 35271311]; NUP155 (BioGRID) [PMID 34079125]; NUP50 (BioGRID) [PMID 35271311]; OR10H2 (BioGRID) [PMID 33961781]; OTULINL (BioGRID) [PMID 31056421]; PABPC1 (BioGRID) [PMID 35271311]; PABPC4 (BioGRID) [PMID 35271311]; PABPN1 (BioGRID) [PMID 35271311]; PAIP2 (BioGRID) [PMID 29395067]; PANX1 (BioGRID) [PMID 34079125]; PCDHAC1 (BioGRID) [PMID 33961781]; PCDHAC2 (IntAct/BioGRID) [PMID 28514442, 33961781]; PCDHB11 (IntAct/BioGRID) [PMID 28514442, 33961781]; PCDHB16 (IntAct/BioGRID) [PMID 28514442, 33961781]; PCDHB3 (BioGRID) [PMID 33961781]; PCDHB7 (IntAct/BioGRID) [PMID 28514442, 33961781]; PCDHGA5 (IntAct/BioGRID) [PMID 28514442, 33961781]; PCDHGB2 (BioGRID) [PMID 33961781].
PDZD8 interacts with PCDHGB4 (IntAct/BioGRID) [PMID 28514442, 33961781]; PCDHGC4 (BioGRID) [PMID 33961781]; PCM1 (BioGRID) [PMID 33961781, 35384245]; PEX14 (BioGRID) [PMID 34079125]; PFDN2 (BioGRID) [PMID 35271311]; PIGH (BioGRID) [PMID 33961781]; PRKACA (BioGRID) [PMID 33957083]; PRMT1 (BioGRID) [PMID 35271311]; PRPF6 (BioGRID) [PMID 35271311]; PRPS1L1 (BioGRID) [PMID 35271311]; PRRC2C (BioGRID) [PMID 35271311]; PSMC6 (BioGRID) [PMID 35271311]; PSMD3 (BioGRID) [PMID 35271311]; PSMD6 (BioGRID) [PMID 35271311]; PSMD7 (BioGRID) [PMID 35271311]; PTPN1 (BioGRID) [PMID 32877691]; PXMP2 (BioGRID) [PMID 34079125]; RAB11A (BioGRID) [PMID 34079125]; RAB35 (BioGRID) [PMID 34079125]; RAB3B (BioGRID) [PMID 34079125]; RAB4A (BioGRID) [PMID 34079125]; RAB5A (BioGRID) [PMID 34079125]; RAB5C (BioGRID) [PMID 34079125]; RAB7A (BioGRID) [PMID 34432599]; RAB9A (IntAct/BioGRID) [PMID 29568061, 34079125].
PDZD8 interacts with RAC1 (BioGRID) [PMID 31871319]; RAC2 (BioGRID) [PMID 31871319]; RAC3 (BioGRID) [PMID 31871319]; RANGAP1 (BioGRID) [PMID 35271311]; RARA (BioGRID) [PMID 35271311]; RARS1 (BioGRID) [PMID 35271311]; RBM8A (BioGRID) [PMID 35271311]; RBMX (BioGRID) [PMID 35271311]; REEP5 (BioGRID) [PMID 33961781, 34079125]; RET (IntAct/BioGRID) [PMID 33961781, 35384245]; RHBDD1 (BioGRID) [PMID 31177093]; RHOA (BioGRID) [PMID 31871319]; RHOC (BioGRID) [PMID 31871319]; RHOD (BioGRID) [PMID 31871319]; RHOG (BioGRID) [PMID 31871319]; RHOH (BioGRID) [PMID 31871319]; RHOJ (BioGRID) [PMID 31871319]; RHOQ (BioGRID) [PMID 31871319]; RHOT2 (BioGRID) [PMID 32877691]; RND2 (BioGRID) [PMID 31871319]; ROS1 (IntAct/BioGRID) [PMID 35384245]; RPL10 (BioGRID) [PMID 35271311]; RPL10A (BioGRID) [PMID 35271311]; RPL11 (BioGRID) [PMID 35271311]; RPL12 (BioGRID) [PMID 35271311].
PDZD8 interacts with RPL13 (BioGRID) [PMID 35271311]; RPL13A (BioGRID) [PMID 35271311]; RPL15 (BioGRID) [PMID 35271311]; RPL17 (BioGRID) [PMID 35271311]; RPL18 (BioGRID) [PMID 35271311]; RPL18A (BioGRID) [PMID 35271311]; RPL19 (BioGRID) [PMID 35271311]; RPL21 (BioGRID) [PMID 35271311]; RPL22 (BioGRID) [PMID 35271311]; RPL23 (BioGRID) [PMID 35271311]; RPL23A (BioGRID) [PMID 35271311]; RPL24 (BioGRID) [PMID 35271311]; RPL27 (BioGRID) [PMID 35271311]; RPL27A (BioGRID) [PMID 35271311]; RPL28 (BioGRID) [PMID 35271311]; RPL29 (BioGRID) [PMID 35271311]; RPL3 (BioGRID) [PMID 35271311]; RPL30 (BioGRID) [PMID 35271311]; RPL31 (BioGRID) [PMID 35271311]; RPL32 (BioGRID) [PMID 35271311]; RPL34 (BioGRID) [PMID 35271311]; RPL35 (BioGRID) [PMID 35271311]; RPL35A (BioGRID) [PMID 35271311]; RPL36 (BioGRID) [PMID 35271311]; RPL37A (BioGRID) [PMID 35271311].
PDZD8 interacts with RPL38 (BioGRID) [PMID 35271311]; RPL39 (BioGRID) [PMID 35271311]; RPL4 (BioGRID) [PMID 35271311]; RPL5 (BioGRID) [PMID 35271311]; RPL6 (BioGRID) [PMID 35271311]; RPL7 (BioGRID) [PMID 35271311]; RPL7A (BioGRID) [PMID 35271311]; RPL8 (BioGRID) [PMID 35271311]; RPL9 (BioGRID) [PMID 35271311]; RPL9P7 (BioGRID) [PMID 35271311]; RPL9P8 (BioGRID) [PMID 35271311]; RPLP0 (BioGRID) [PMID 35271311]; RPLP1 (BioGRID) [PMID 35271311]; RPLP2 (BioGRID) [PMID 35271311]; RPN1 (BioGRID) [PMID 34079125]; RPN2 (BioGRID) [PMID 34079125]; RPS12 (BioGRID) [PMID 35271311]; RPS13 (BioGRID) [PMID 35271311]; RPS15 (BioGRID) [PMID 35271311]; RPS15A (BioGRID) [PMID 35271311]; RPS16 (BioGRID) [PMID 35271311]; RPS18 (BioGRID) [PMID 35271311]; RPS19 (BioGRID) [PMID 35271311]; RPS2 (BioGRID) [PMID 35271311]; RPS20 (BioGRID) [PMID 35271311].
PDZD8 interacts with RPS23 (BioGRID) [PMID 35271311]; RPS24 (BioGRID) [PMID 35271311]; RPS25 (BioGRID) [PMID 35271311]; RPS26 (BioGRID) [PMID 35271311]; RPS28 (BioGRID) [PMID 35271311]; RPS3 (BioGRID) [PMID 35271311]; RPS3A (BioGRID) [PMID 35271311]; RPS4X (BioGRID) [PMID 35271311]; RPS6 (BioGRID) [PMID 35271311]; RPS7 (BioGRID) [PMID 35271311]; RPS8 (BioGRID) [PMID 35271311]; RPS9 (BioGRID) [PMID 35271311]; RPSA (BioGRID) [PMID 35271311]; RXFP1 (BioGRID) [PMID 33961781]; SCAP (BioGRID) [PMID 33961781]; SEC61B (BioGRID) [PMID 32788342, 34079125]; SEC62 (BioGRID) [PMID 34079125]; SEC63 (BioGRID) [PMID 33957083]; SLC25A46 (BioGRID) [PMID 32877691]; SMAD4 (BioGRID) [PMID 31932471]; SMARCA5 (BioGRID) [PMID 35271311]; SNRNP40 (BioGRID) [PMID 35271311]; SPAG9 (BioGRID) [PMID 35271311]; SRP72 (BioGRID) [PMID 35271311]; SRPRB (IntAct/BioGRID) [PMID 26186194, 28514442, 33961781].
PDZD8 interacts with SSR1 (BioGRID) [PMID 34079125]; ST13 (BioGRID) [PMID 35271311]; ST7 (BioGRID) [PMID 29395067]; STAM (BioGRID) [PMID 35271311]; STAU1 (BioGRID) [PMID 35271311]; STIM1 (BioGRID) [PMID 34079125]; STX4 (BioGRID) [PMID 34079125]; STX6 (BioGRID) [PMID 34079125]; STX7 (BioGRID) [PMID 34079125]; SYNE3 (BioGRID) [PMID 34079125]; SYVN1 (BioGRID) [PMID 31056421]; TCERG1 (BioGRID) [PMID 35271311]; TEX264 (BioGRID) [PMID 26186194]; TFRC (BioGRID) [PMID 34709727]; THRAP3 (BioGRID) [PMID 35271311]; TLR9 (BioGRID) [PMID 33961781]; TMEM116 (BioGRID) [PMID 33961781]; TMEM17 (IntAct/BioGRID) [PMID 26638075]; TMEM216 (IntAct/BioGRID) [PMID 26638075]; TMEM9B (IntAct/BioGRID) [PMID 28514442, 33961781]; TMPO (BioGRID) [PMID 34079125, 35271311]; TMPRSS11B (BioGRID) [PMID 34709727]; TMPRSS2 (BioGRID) [PMID 34709727]; TMPRSS3 (IntAct/BioGRID) [PMID 28514442, 33961781]; TMT1A (BioGRID) [PMID 34079125].
PDZD8 interacts with TOP2A (BioGRID) [PMID 35271311]; TOP3B (BioGRID) [PMID 35748872]; TREML2 (IntAct/BioGRID) [PMID 26186194, 28514442, 33961781]; TRIM67 (BioGRID) [PMID 36215168]; TTYH1 (BioGRID) [PMID 33961781]; UBQLN2 (BioGRID) [PMID 30442662]; USO1 (BioGRID) [PMID 35271311]; VAPA (BioGRID) [PMID 35271311]; VIRMA (BioGRID) [PMID 29507755]; XRCC5 (BioGRID) [PMID 35271311]; XRCC6 (BioGRID) [PMID 35271311]; YTHDF2 (BioGRID) [PMID 35271311]; ZDHHC12 (BioGRID) [PMID 33961781]; ZNRF4 (IntAct/BioGRID) [PMID 28514442, 33961781]; ZRANB1 (BioGRID) [PMID 35944360].